Organism: Homo sapiens
Source: Harmonizome
curated annotations of genes with molecular functions

## testosterone 6-beta-hydroxylase activity
Catalysis of the reaction: testosterone + donor-H2 + O2 = 6-beta-hydroxytestosterone + H2O. (Gene Ontology, GO_0050649)
Genes: CYP3A4, CYP3A43, CYP3A5, CYP3A7

## NAD+- protein-lysine ADP-ribosyltransferase activity
Genes: PARP16, PARP3

## inositol pentakisphosphate 2-kinase activity
Catalysis of the reaction: 1D-myo-inositol 1,3,4,5,6-pentakisphosphate + ATP = 1D-myo-inositol hexakisphosphate + ADP + 2 H(+). (Gene Ontology, GO_0035299)
Genes: IPPK

## interleukin-17 binding
Interacting selectively and non-covalently with any member of the interleukin-17 family of cytokines. (Gene Ontology, GO_0019975)
Genes: IL12A

## hexose uniporter activity
Genes: SLC2A4

## sodium:dicarboxylate symporter activity
Catalysis of the transfer of a solute or solutes from one side of a membrane to the other according to the reaction: dicarboxylate(out) + Na+(out) = dicarboxylate(in) + Na+(in). (Gene Ontology, GO_0017153)
Genes: SLC13A2, SLC13A3, SLC13A5

## palmitoleyl hydrolase activity
Genes: NOTUM

## acylphosphatase activity
Catalysis of the reaction: an acyl phosphate + H2O = a carboxylate + phosphate. (Gene Ontology, GO_0003998)
Genes: ACYP1, ACYP2

## cerebroside transfer activity
Genes: PLTP

## ryanodine-sensitive calcium-release channel activity
Catalysis of the transmembrane transfer of a calcium ion by a channel that opens when a ryanodine class ligand has been bound by the channel complex or one of its constituent parts. (Gene Ontology, GO_0005219)
Genes: FKBP1B, RYR1, RYR2, RYR3

## aromatase activity
Catalysis of the reduction of an aliphatic ring to yield an aromatic ring. (Gene Ontology, GO_0070330)
Genes: CYP19A1, CYP2D7

## ErbB-2 class receptor binding
Interacting selectively and non-covalently with the protein-tyrosine kinase receptor Neu/ErbB-2/HER2. (Gene Ontology, GO_0005176)
Genes: CDK5, ERBIN, MUC4

## glycylpeptide N-tetradecanoyltransferase activity
Catalysis of the reaction: tetradecanoyl-CoA + glycyl-peptide = CoA + N-tetradecanoylglycyl-peptide. (Gene Ontology, GO_0004379)
Genes: NMT1, NMT2

## benzoate-CoA ligase activity
Genes: ACSM1, ACSM2A, ACSM2B

## reelin receptor activity
Combining with the secreted glycoprotein reelin, and transmitting the signal from one side of the membrane to the other to initiate a change in cell activity. (Gene Ontology, GO_0038025)
Genes: LRP8, VLDLR

## tRNA (guanine-N2-)-methyltransferase activity
Catalysis of the reaction: S-adenosyl-L-methionine + tRNA containing guanine = S-adenosyl-L-homocysteine + tRNA containing N2-methylguanine. (Gene Ontology, GO_0004809)
Genes: THUMPD3, TRMT1, TRMT11, TRMT1L

## (1->3)-beta-D-glucan binding
Interacting selectively and non-covalently with (1->3)-beta-D-glucans. (Gene Ontology, GO_0001872)
Genes: CLEC7A

## substance P receptor activity
Combining with substance P, the peptide Arg-Pro-Lys-Pro-Gln-Gln-Phe-Phe-Gly-Leu-Met, to initiate a change in cell activity. (Gene Ontology, GO_0016496)
Genes: TACR1

## NADPH-adrenodoxin reductase activity
Catalysis of the reaction: oxidized adrenodoxin + NADPH + H+ = reduced adrenodoxin + NADP+. (Gene Ontology, GO_0015039)
Genes: FDXR

## N(6)-L-threonylcarbamoyladenine synthase activity
Genes: OSGEP, OSGEPL1

## glycogenin glucosyltransferase activity
Catalysis of the reaction: UDP-glucose + glycogenin = UDP + glucosylglycogenin. (Gene Ontology, GO_0008466)
Genes: GYG1, GYG2

## interleukin-1 receptor activity
Combining with interleukin-1 to initiate a change in cell activity. Interleukin-1 is produced mainly by activated macrophages and is involved in the inflammatory response. (Gene Ontology, GO_0004908)
Genes: IL1R1, IL1R2, IL1RAP, IL1RAPL2, IL36R

## interleukin-12 receptor activity
Combining with interleukin-12 and transmitting the signal from one side of the membrane to the other to initiate a change in cell activity. (Gene Ontology, GO_0016517)
Genes: IL12RB1

## apolipoprotein receptor binding
Interacting selectively and non-covalently with an apolipoprotein receptor. (Gene Ontology, GO_0034190)
Genes: ABCA12, APOA1, APOA2, CDC42, NR1H2, PCSK9

## box H/ACA snoRNA binding
Genes: CNGB1, DKC1, NHP2, NOP10

## amidine-lyase activity
Catalysis of the release of amides or amidines by the cleavage of a carbon-nitrogen bond or the reverse reaction with an amide or amidine as a substrate. (Gene Ontology, GO_0016842)
Genes: ADSL, CHAC1, CHAC2, GGACT, GGCT

## interleukin-12 receptor binding
Interacting selectively and non-covalently with the interleukin-12 receptor. (Gene Ontology, GO_0005143)
Genes: IL12A, IL12B, IL12RB1, IL23R, JAK2

## delta14-sterol reductase activity
Catalysis of the reaction: NADP+ + 4,4-dimethyl-5-alpha-cholesta-8,24-dien-3-beta-ol = NADPH + H+ + 4,4-dimethyl-5-alpha-cholesta-8,14,24-trien-3-beta-ol. (Gene Ontology, GO_0050613)
Genes: LBR, TM7SF2

## cyclase inhibitor activity
Decreases the activity of an enzyme that catalyzes a ring closure reaction. (Gene Ontology, GO_0010852)
Genes: ADGRV1, GRM7, NHERF4

## oligo-1,6-glucosidase activity
Catalysis of the hydrolysis of (1->6)-alpha-D-glucosidic linkages in some oligosaccharides produced from starch and glycogen by alpha-amylase, and in isomaltose. Releases a free alpha-D-glucose. (Gene Ontology, GO_0004574)
Genes: SI


Collection: GO Molecular Function Annotations 2023
